Organism: Homo sapiens
Source: Enrichr library Rummagene signatures
Set type: gene sets mined from supplementary tables of open-access papers
Resource: https://rummagene.com/

Labelled up (361):
FAS, RAB6B, H4C14, CD44, ZHX3, CDIN1, NDUFAF2, GYPC, MR1, BDNF, H2AC8, CLCN3, GAS6, LDAF1, NEK7, ACYP2, SEZ6L2, JCAD, HSPB8, TPD52L2, NABP1, SIL1, P3H2, GADD45A, PCDH9,
ACTN1, TPR, SHC3, PCDHGA4, SLC9B2, ACSL4, NOMO2, NPTN, TNFRSF10C, HEBP1, TNFRSF10A, CPZ, DAP, GPR176, RUSC2, PRSS3, MAP1LC3B, G3BP2, TALDO1, FTL, H4C4, DDAH1, SERPINE1, CCND2, SEMA3A,
FAM174A, MAP3K3, PGPEP1, RCAN2, GABARAPL1, PTX3, LOXL2, USP53, CHPT1, RMDN3, GOLIM4, LPCAT2, CYB5R3, ABAT, EPG5, WDR47, CLCA2, CTIF, TNFRSF11B, DYNLT3, GTF2H1, SLC39A11, H4C15, CAB39L, PDCD1LG2,
MAFK, STC2, MAP1LC3B2, SIRPA, SCPEP1, PIEZO2, H4C5, COPZ2, DDA1, CLIC4, HTR1D, H4C16, RRM2B, CCSER2, TMEM200A, SPIRE1, ASPH, ACTA2, ARL6IP5, ATP6V1G1, SH3KBP1, SELENOW, RTCA, ATP8B1, PELO,
PRRX1, PPP3CA, RTN4, DAGLB, ATOSB, CDC42EP3, PRSS1, TSPYL2, TMEM54, SRA1, SEL1L, PCYT1A, CPPED1, SPR, PRDX1, DOCK10, TANC2, GNAI1, AVEN, PRSS3P2, EOLA2, RASAL2, PLOD2, RHOJ, FTH1,
GNAQ, RAB3GAP1, GBA1, DAPK3, ZEB2, VPS37A, UCHL1, CDKN2A, CDC42BPA, GRP, AAK1, PAPSS2, PTPN14, PRKCH, H4C12, TARS3, TANGO2, VCL, SUSD1, ATP10D, EDA2R, SLC1A1, SERPINE2, FKBP14, DAAM1,
TPM2, ARMCX3, MFSD1, DSTN, ACOT9, ENTPD7, PLA2G12A, ANXA1, BPGM, ISCU, BRI3, LTBP2, RAB11FIP5, DPP4, NOMO1, H2BC5, DOCK4, PEA15, ENOX1, LARP6, CCND1, ATP6V0A1, JUN, IARS1, CCPG1,
STXBP1, BTBD10, DMPK, EOLA1, SARAF, MYPN, MAP1A, BRSK1, PRSS23, NAAA, CREB3L2, NUDT4, BCL10, BASP1, LAMB2, REEP5, ALPK2, MAFG, FAM107B, MCOLN2, CHPF, H4C6, RRAS2, LACC1, QSOX1,
BHMT2, SLC25A38, GNPTAB, TLR4, FAM114A1, SCN9A, PDE5A, GFPT1, PPME1, ACTR3, BLCAP, IDS, GLIPR1, TFPI, COMP, RANBP9, H2AC4, EDEM3, KLHL21, TPRG1L, MAP4, NIPA1, NXPE3, CCDC9B, LOX,
RGS4, CDKN1A, ADAMTS6, SETD7, LRPAP1, NIPAL3, RECK, AMPD3, DPH3, PLCB1, RAB3B, PLCXD2, SAMD3, SPP1, PHLDA3, SELENOM, RAB3A, VGLL3, SRXN1, STUB1, CENPT, PCDH10, MAPRE3, HERPUD1, CPEB1,
SAT1, VEPH1, PRNP, PLA2R1, MYADM, CALU, NFE2L1, HECW2, RNLS, SQSTM1, RSU1, FAM219A, NUDT9, BNIP3, NPAS1, ASPHD1, CYLD, FYN, NFKBIZ, DCUN1D3, SIX2, NCDN, TNFRSF10B, ERCC5, PRKAG2,
PRSS2, PALS1, HERC4, DUSP3, TMX4, TXNRD1, PAM, CLIP1, GLIPR2, TAF7, HGF, PLCB4, ARHGAP18, CDKN2B, MTRR, FLNC, ARHGAP26, OSTF1, SEC22B, RRAS, SRGN, ALDOA, ANKLE2, CAVIN1, MBOAT7,
DNAJB9, CPEB2, PRKCA, HSF1, EXT1, DGKA, DPH3P1, PLPPR2, GABARAPL3, NOMO3, RBPMS, KANK1, TNFRSF12A, RHOQ, WIPI1, BMPER, ARHGAP22, ZCCHC7, TNFRSF10D, P4HB, PIK3R3, H4C3, NRBF2, LDHA, ADAM23,
H4C2, ZMAT3, MRC2, POFUT2, BMERB1, DDR2, FICD, PAWR, H4C9, FHL1, EREG, H4C1, HABP4, EIF5, GALNT5, SAMD4A, NDEL1, ZCCHC17, CMKLR2, PRKACB, PKD2, CYB561, SERAC1, TMEM41A, YKT6,
H4C13, H4C8, PALM2AKAP2, DST, FKBP10, MARCKS, SMURF2, TNPO1, ALDH3A1, H4C11, ITGA11

Set: PMC7198491-41598 2020 64311 MOESM5 ESM.xlsx-F99 - P0 V P3 Up-target Id
Study: PMC7198491
